Organism: Rattus norvegicus
Source: Rat Genome Database disease ontology annotations
Evidence codes: ISO sequence orthology

Genes annotated directly (1):
- Cxcl10 (C-X-C motif chemokine ligand 10): ISO PMID:19509015

Further genes annotated to more specific terms (19):
Adipoq Ager Crp Gja1 H19 Hif1a Hspa1a Hspa1b Igf1 Il15 Itgam Mbl2 Mir17 Mir210 Mmp9 Notch1 Plat Ptx3 Tlr4

Disease: Foot Ulcer
Lesion on the surface of the skin of the foot, usually accompanied by inflammation. The lesion may become infected or necrotic and is frequently associated with diabetes or leprosy.
Identifier: DOID:9009049
Synonyms: Foot Ulcers; Plantar Ulcer; Plantar Ulcers
Parent terms: is a Leg Ulcer; is a Foot Diseases
Child terms with annotated genes: Diabetic Foot (19)
